# SRCAP

Organism: Homo sapiens
Source: Harmonizome dataset Pathway Commons Protein-Protein Interactions
Set type: interacting protein
Association: protein-protein associations from low-throughput or high-throughput protein-protein interaction data
Measurement: association by data aggregation

Snf2-related CREBBP activator protein. This gene encodes the core catalytic component of the multiprotein chromatin-remodeling SRCAP complex. The encoded protein is an ATPase that is necessary for the incorporation of the histone variant H2A.Z into nucleosomes. It can function as a transcriptional activator in Notch-mediated, CREB-mediated and steroid receptor-mediated transcription. Mutations in this gene cause Floating-Harbor syndrome, a rare disorder characterized by short stature, language deficits and dysmorphic facial features. [provided by RefSeq, Feb 2012] (NCBI Entrez Gene Database, 10847)

Genes (55):
- ACTL6A (actin like 6A)
- ACTR5 (actin related protein 5)
- ACTR6 (actin related protein 6)
- ACTR8 (actin related protein 8)
- AR (androgen receptor)
- ATG9A (autophagy related 9A)
- BRD8 (bromodomain containing 8)
- CARM1 (coactivator associated arginine methyltransferase 1)
- CASTOR3P (CASTOR family member 3, pseudogene)
- CDK9 (cyclin dependent kinase 9)
- CFDP1 (chromatin remodeling protein CFDP1)
- CREBBP (CREB binding lysine acetyltransferase)
- DMAP1 (DNA methyltransferase 1 associated protein 1)
- EAF1 (ELL associated factor 1)
- EP300 (EP300 lysine acetyltransferase)
- EP400 (E1A binding protein p400)
- EPC1 (enhancer of polycomb 1)
- EPC2 (enhancer of polycomb 2)
- ERVK-19 (endogenous retrovirus group K member 19, envelope)
- H2AZ1 (H2A.Z variant histone 1)
- HECW2 (HECT, C2 and WW domain containing E3 ubiquitin protein ligase 2)
- IK (IK cytokine)
- ING3 (inhibitor of growth family member 3)
- INO80 (INO80 complex ATPase subunit)
- INO80B (INO80 complex subunit B)
- INO80C (INO80 complex subunit C)
- INO80E (INO80 complex subunit E)
- KAT2B (lysine acetyltransferase 2B)
- KAT5 (lysine acetyltransferase 5)
- MEAF6 (MYST/Esa1 associated factor 6)
- MORF4L1 (mortality factor 4 like 1)
- MORF4L2 (mortality factor 4 like 2)
- MRGBP (MRG domain binding protein)
- MSN (moesin)
- NCOA2 (nuclear receptor coactivator 2)
- NCOR1 (nuclear receptor corepressor 1)
- NFRKB (nuclear factor related to kappaB binding protein)
- PLSCR4 (phospholipid scramblase 4)
- RUVBL1 (RuvB like AAA ATPase 1)
- RUVBL2 (RuvB like AAA ATPase 2)
- SAFB2 (scaffold attachment factor B2)
- SARNP (SAP domain containing ribonucleoprotein)
- SF3A1 (splicing factor 3a subunit 1)
- SF3B3 (splicing factor 3b subunit 3)
- SMARCB1 (SWI/SNF related BAF chromatin remodeling complex subunit B1)
- SMARCC1 (SWI/SNF related BAF chromatin remodeling complex subunit C1)
- SMARCC2 (SWI/SNF related BAF chromatin remodeling complex subunit C2)
- TCF3 (transcription factor 3)
- TFPT (TCF3 fusion partner)
- TRIM28 (tripartite motif containing 28)
- TRRAP (transformation/transcription domain associated protein)
- UBC (ubiquitin C)
- VPS72 (vacuolar protein sorting 72 homolog)
- YEATS4 (YEATS domain containing 4)
- ZNHIT1 (zinc finger HIT-type containing 1)

Link: http://www.ncbi.nlm.nih.gov/gene/10847
